Organism: Saccharomyces cerevisiae S288C
Source: Saccharomyces Genome Database phenotype annotations

Genes whose perturbation gives this phenotype (31):
- GSM1 (Zn(II)2Cys6 transcription factor GSM1): null, systematic mutation set PMID:11943786
- RDR1 (Rdr1p): null, systematic mutation set PMID:11943786
- YRM1 (Yrm1p): null, systematic mutation set PMID:11943786
- YLR278C (uncharacterized protein): null, systematic mutation set PMID:11943786
- SEF1 (Sef1p): null, systematic mutation set PMID:11943786
- TPP1 (polynucleotide 3'-phosphatase): null, classical genetics PMID:9717239
- OAF3 (Oaf3p): null, systematic mutation set PMID:11943786
- PUL4 (Pul4p): null, systematic mutation set PMID:11943786
- THI2 (Thi2p): null, systematic mutation set PMID:11943786
- YRR1 (Yrr1p): null, systematic mutation set PMID:11943786
- ARO80 (Aro80p): null, systematic mutation set PMID:11943786
- EDS1 (Eds1p): null, systematic mutation set PMID:11943786
- ECM22 (Ecm22p): null, systematic mutation set PMID:11943786
- URC2 (Urc2p): null, systematic mutation set PMID:11943786
- ASG1 (Asg1p): null, systematic mutation set PMID:11943786
- YJL206C (uncharacterized protein): null, systematic mutation set PMID:11943786
- TOG1 (Tog1p): null, systematic mutation set PMID:11943786
- WAR1 (War1p): null, systematic mutation set PMID:11943786
- YKL222C (uncharacterized protein): null, systematic mutation set PMID:11943786
- ERT1 (Ert1p): null, systematic mutation set PMID:11943786
- HAL9 (Hal9p): null, systematic mutation set PMID:11943786
- YPR196W (putative maltose-responsive transcription factor): null, systematic mutation set PMID:11943786
- STB4 (Stb4p): null, systematic mutation set PMID:11943786
- PDR8 (Pdr8p): null, systematic mutation set PMID:11943786
- YLL054C (uncharacterized protein): null, systematic mutation set PMID:11943786
- STB5 (Stb5p): null, systematic mutation set PMID:11943786
- TBS1 (Tbs1p): null, systematic mutation set PMID:11943786
- RDS1 (Rds1p): null, systematic mutation set PMID:11943786
- ZNF1 (DNA-binding domain containing protein): null, systematic mutation set PMID:11943786
- SIP4 (Sip4p): null, systematic mutation set PMID:11943786
- CRH1 (transglycosylase): null, classical genetics PMID:9717239

Phenotype: resistance to chemicals: normal (ketoconazole)
Parent terms: is a resistance to chemicals: normal
